# protein serine/threonine kinase inhibitor activity (GO:0030291)

Organism: Rattus norvegicus
Source: miEAA, GO Annotations indirect mature

microRNAs (2):
- rno-miR-7a-5p
- rno-miR-7b
